# negative regulation of transcription by RNA polymerase II

Organism: Homo sapiens
Source: Harmonizome dataset GO Biological Process Annotations 2023
Set type: biological process
Association: gene-biological process associations from curated gene annotations
Measurement: association by literature curation

Any process that stops, prevents, or reduces the frequency, rate or extent of transcription from an RNA polymerase II promoter. (Gene Ontology, GO_0000122)

Genes (764):
CBX4 DUSP22 ZBTB35 ZNF764 SAMD1 MAGEC2 SOX13 MAGEB17 NOG KANK2 PPM1A IFI16 RARG CNOT1 MAGEB18 HEY1 CITED2 ZNF536 EDNRB SOX12 PER1 DLX4 FBP1 HDAC2 DMRT1
ZNF436 PCGF2 MAGEA12 SIRT6 HMGB1 MAGEE2 HOXA7 DAB2 RBPJ TGIF2LY FOXE1 GATA6 BACH1 GATA1 FHL2 ZBED6 BRMS1 HSF4 ZNF675 ZNF205 CHD3 MTA3 ZNF440 CEBPA RUNX3
ESX1 ERF E4F1 TBXT EP300 ZBTB39 PCGF1 SOX14 SMAD4 SP2 VEGFA GFI1B ZNF337 NEUROG3 NR0B1 ZNF219 ZFP90 CTBP1 ZNF136 ZNF3 NR1I3 NR3C1 MYT1L BMP2 RIPPLY1
CNOT2 MDM4 ZBTB34 GADD45A FASLG ZNF175 DLX2 TFEC ZBTB21 FAM220BP ZNF692 MLX ZNF404 KLF11 EZH2 MEF2C IRX3 PER3 ZNF224 SINHCAF GLIS3 DLL4 WFS1 TCFL5 ZNF439
ZNF19 MAFK SOX8 LEFTY1 THAP7 CEBPB DNMT3A ZNF20 MAGEA13P HEY2 SRY NR1D2 UBE2D3 MAP2K5 C1QBP BPTF ING2 MAFF NIPBL ETV5 TRIM33 GATAD2B ZNF431 ZNF589 ZBED2
TNF WWC3 NFX1 CTCF ZNF558 ZNF705A TRO ZNF555 ETS2 PPID SNAI2 VSX2 MAFB SIRT1 JDP2 BATF3 UBE2D1 TCF3 ZGPAT ZBTB17 DDX20 TAF7 YEATS2 TCF7L2 SOX30
SPEN HSF1 WWP2 PHB1 ZBTB10 ID2 RARB NKX6-1 NOTCH1 OTUD7B NKAP IRF2BP1 ZNF785 HNRNPU SUFU PRDM6 ZNF451 UBE2I MAGEB10 POU6F1 MACROH2A1 ID4 MAGEB16 MEIS2 MYC
PLK3 TMPRSS6 SUV39H2 GPS2 FOXC2 MIER2 SOX11 ZBTB18 ZNF140 HHEX SKI EDN1 IL33 IRF2BP2 ZNF263 NR1H3 MBD3L4 ZNF134 IRF2 ZBTB12 EFNA1 NFIL3 PPARG JAZF1 GZF1
GATA3 ZNF304 NR2F6 ZNF746 CDC73 ZNF345 SKOR1 TCF25 RITA1 NR0B2 ZNF491 PHF21A GATA5 ATF3 MAGED4 ZBTB8A YY1 TCP10L ZBTB2 ZNF266 HIVEP1 NR2E1 CRY1 STAT1 MAF
SMAD3 MNT HIC1 FGFR2 SAP30L MLIP ZBTB26 ZBTB33 ACVR2B CUX1 HDGF APBB1 SIRT2 NR2C2 CBX1 HJV TCF21 PRDM1 AEBP1 ETV6 ZBTB7A SCRT1 PCID2 ZNF77 FLYWCH1
CCND1 MAGEF1 HDAC5 CBX2 KLF4 ENO1 CBX7 GATA2 LYAR ATXN1 CRY2 BMP6 NOTCH4 TAF3 MTA2 BCORL1 DNAJB4 HSBP1 NR1D1 DCAF1 SHH MAGEA2 HES1 CHD4 MAD2L2
AKR1B1 TGIF2LX HDAC1 YWHAZ TBX6 CXXC5 POU4F2 EOMES SMURF2 NIF3L1 PARP1 PER2 PRKN ID1 HESX1 ZFPM2 ZNF641 METTL13 ZNF566 NRIP1 THAP1 AASS ZMYM5 BCL11A MBD2
MBD3L5 DMAP1 ZNF248 ZNF75A ZNF619 ALX1 ZNF124 GTF2IRD1 IKZF5 MAGEC1 INSM1 SOX2 CREBBP DEAF1 RIPPLY3 MAX SHOX2 CALR KLF7 NR2E3 MTA1 RELA ZNF10 NCOR1 SP100
EED E2F8 SOX15 PSEN1 ANKRD2 PRDM12 ZFP57 HMGB2 FOXJ1 IRF7 RBBP7 ZFP69 ESR2 ZNF620 MAGEA4 TET1 SMARCA4 MAGEB3 ZNF148 CC2D1A ING1 MYOZ2 SNW1 PEG3 PATZ1
EPO USP2 FOXM1 ZNF582 ZNF587B NFIX ZNF596 RNF2 NFKB1 MECP2 MEN1 ATF4 ZNF487 CBX3 PHF6 FST THRB SOX4 IGF2 ZNF268 PRDM16 E2F6 RXRA NCOR2 NR4A3
RORC ZNF398 RBBP4 MAGEA9 BHLHE40 ZNF674 OXSR1 ZNF614 HES5 TLE6 CYP27B1 KAT5 KLF2 TP53 SMARCA2 MZF1 ZBTB25 DNAJA3 ZNF274 SIN3B SPI1 EZH1 ZNF469 RPS14 ZBTB37
NFIC ZFP69B CTR9 PTCH1 POU5F1 E2F1 MBD3L1 DNMT3B APBB2 MOSPD1 ESR1 NUPR2 TAF1 MAGEA11 ASCL2 MACROH2A2 MYH2 LEF1 UXT ZBTB32 MYB NKX2-1 MAZ ZNF281 STAT3
ZNF350 ISL1 SDR16C5 HDAC3 TFAP2A MEF2A NKX6-3 SEMA4D ZNF25 TCF23 MAGEB5 RIPPLY2 ZBTB6 TCERG1 ZNF705EP ZNF891 MAGEB6 TBX20 SLA2 COPS2 TBX21 CBX8 MAGEA3 KLF12 NR4A2
H1-5 EN1 ZNF599 DLG1 PEX2 EHMT2 GATAD2A MIER1 PHF12 ZNF79 RPL17 UHRF1 MAFG RB1 ZFP36 ZMYND8 TFAP2B RUNX1 ELK4 DRAP1 HEXIM2 POU4F1 NR2F2 DICER1 PURA
MTDH ZEB1 DNAJB1 SFPQ HSPA1A ZNF778 ZNF69 ZNF556 SPACDR ARID5A ZGLP1 SCRT2 SMYD2 BCL6B HMBOX1 LCOR FAM220A MXD4 NKX2-5 ARID4A USP9X CBX6 ZNF425 AURKB ZNF8
SIRT7 NACC2 ZNF705D BCOR NR1H4 ZNF684 TGIF2 ZNF180 DACT1 KDM1B HAND1 IFI27 HOXD9 ZBTB5 TBX3 ZBTB49 PHF14 IFNG TBX2 SUPT5H ZNF572 RTF1 OSR2 SALL1 NOC2L
MAGEC3 MYOZ1 FOXC1 MAGEB4 BMI1 SUV39H1 MBD3L2 BCL6 ZNF343 NSD1 ZKSCAN3 CPEB3 SREBF2 FNIP1 ZNF550 THAP11 TAF9B GET1 ZNF141 TENM2 MAGEA1 IMPACT ZNF169 TRPS1 NOP53
FRK BHLHE41 IRX1 PPARA SOX10 ATN1 KCNIP3 ZNF750 ZBTB4 ZHX1 ZNF608 ZNF560 GATA4 UBA2 TWIST1 ELANE ZNF239 ZNF846 ZNF529 JUN URI1 ZNF557 ZNF559 MAGED2 CGGBP1
EZR MAGEA10 GLIS1 LOC729458 ZNF568 MAGEB2 MXI1 PPARD INSM2 CAV1 CIITA ZNF133 SIN3A ZFHX3 MBD3L3 MCPH1 THAP5 E2F7 HEXIM1 CHD8 REST BMP4 SNCA HCFC2 FNIP2
KMT5A WT1 SPDEF HAMP DPF2 GLI3 PDE2A LDB2 MIER3 CBX5 OTP TRAF6 PRDM5 CNBP NSMCE3 VPS72 LINC-PINT ZNF554 HDAC10 ZSCAN2 RPL10 CDX2 RREB1 FLCN NR1H2
IGBP1 ZNF177 ARID4B KDM2B MAGEL2 ZNF217 KDM1A YAP1 NR2C1 ID3 ZBTB46 ZNF254 ZNF705G TBL1X LRRFIP1 PRDM2 NR1I2 FOXD3 SDCBP ZBTB16 HCFC1 DAB2IP RARA ASCL1 SARS1
MITF GLIS2 NR2F1 INSL6 IRF8 HDAC8 PARP15 CRYM DUSP26 ZHX2 ZNF202 HDAC6 MXD1 NCOA5 GFI1 LOXL2 FOSB SF3B3 MED9 LARP7 ZNF366 BIN1 ZBTB20 MBD3 TLE5
SOX9 HDAC4 SNAI1 KLF10 LDB1 DDIT3 MDFI MORC3 MAGEB6B IRF2BPL ZBTB1 SUDS3 MAGEB1 OGT NDN CTBP2 DACH1 HDAC9 THRA BRMS1L HOXB13 ORC2 FOXO3 BACH2 UBE2V1
TRIB3 PLK1 SMAD7 MAGED1 DDX5 ETV7 IL4 ZNF749 SOX18 TBL1XR1 N4BP2L2 WWC2 MED1 JUND IRX2 ZNF174 KLF8 ZBTB45 BEND3 GLI2 NR6A1 SATB1 HIC2 MAGEH1 PAX6
SAP30 HMGA2 DR1 ZNF705B CBFB EHMT1 LIN37 SOX3 ATF2 DLX1 EID1 SSX1 TRIM27 SKOR2 PROX1 WWC1 PARP9 TRIM37 TPR SOX1 DKK1 TGIF1 MSX2 ZFPM1 SUPT4H1
CUX2 PSMD10 BAG3 MAGEA8 ZNF669 ZEB2 CREM TBX22 MDM2 ARID5B ZFP37 DNMT3L ZNF875 EPC1

Link: http://amigo.geneontology.org/amigo/term/GO_0000122
